# regulation of extrinsic apoptotic signaling pathway via death domain receptors (GO:1902041)

Organism: Mus musculus
Source: miEAA, GO Annotations indirect mature

microRNAs (21):
mmu-miR-3470b, mmu-miR-329-3p, mmu-miR-351-5p, mmu-miR-125a-5p, mmu-miR-690, mmu-miR-490-5p, mmu-miR-149-5p, mmu-miR-3475-3p, mmu-miR-19b-3p, mmu-miR-362-3p, mmu-miR-5114, mmu-miR-125b-5p, mmu-miR-324-5p, mmu-miR-324-3p, mmu-miR-340-5p, mmu-miR-26a-5p, mmu-miR-30e-5p, mmu-miR-505-5p, mmu-miR-5133, mmu-miR-466l-3p, mmu-miR-3099-3p
